GO term: protein localization to centriolar satellite
Species: Gallus gallus
Database: Gene Ontology annotations
Description: A process in which a protein is transported to, or maintained in, a location within a centriolar satellite.
Identifier: GO:0120329
Synonyms: protein localisation to centriolar satellite
Parent terms: is a protein localization to centrosome
Aspect: biological process
Evidence codes: IEA electronic annotation

Genes annotated directly (1):
- LRRC45 (leucine rich repeat containing 45): involved in, IEA
